Relations of Homo sapiens GSKIP in curated interaction databases, through Pathway Commons

GSKIP interacts with A2ML1 (BioGRID) [PMID 33961781]; BAG3 (BioGRID) [PMID 23824909]; BTBD1 (BioGRID) [PMID 33961781]; CDK9 (BioGRID) [PMID 36736316]; CPA4 (BioGRID) [PMID 33961781]; EXT2 (IntAct/BioGRID) [PMID 21988832]; GM2A (BioGRID) [PMID 33961781]; GSDMA (BioGRID) [PMID 33961781]; GSK3A (IntAct/BioGRID) [PMID 20368287, 23602568, 27684187, 33961781, 35271311, 36736316 and 1 more]; GSK3B (IntAct/BioGRID) [PMID 17353931, 23455922, 23602568, 29568061, 32707033, 33961781 and 3 more]; HAVCR2 (BioGRID) [PMID 33961781]; KPRP (BioGRID) [PMID 33961781]; LORICRIN (BioGRID) [PMID 33961781]; MAPT (IntAct) [PMID 31640277]; PEX19 (IntAct/BioGRID) [PMID 21988832]; PLS1 (BioGRID) [PMID 33961781]; PMEL (BioGRID) [PMID 33961781]; RP2 (BioGRID) [PMID 33961781]; SMYD2 (IntAct) [PMID 17353931]; TLK2 (BioGRID) [PMID 36736316]; TNIP2 (BioGRID) [PMID 27609421]; TPD52L1 (BioGRID) [PMID 33961781]; TRIM25 (BioGRID) [PMID 29117863].
GSKIP is in a complex with DNM1L (CORUM) [PMID 25920809]; GSK3B (CORUM) [PMID 20007971, 25920809, 27484798]; PRKAR2A (CORUM) [PMID 20007971, 25920809, 27484798]; PRKAR2B (CORUM) [PMID 20007971].